Organism: Homo sapiens
Source: miEAA, miRTarBase mature

microRNAs (3):
- hsa-miR-26b-5p
- hsa-miR-215-5p
- hsa-miR-192-5p

microRNA set: METTL9
